Phenotype: haploproficient (part 3 of 5)
Species: Saccharomyces cerevisiae S288C
Database: Saccharomyces Genome Database phenotype annotations
Description: The heterozygous diploid displays an increased growth rate relative to a diploid that is homozygous wild type at that locus.
Identifier: APO:0000330
Parent terms: is a fitness
Aspect: observable

Genes whose perturbation gives this phenotype, continued:
- TOA2: null, heterozygous diploid, competitive growth, turbidostat growth in FPM medium, Relative growth score: 0.0063 PMID:22244311
- YCR087C-A: null, heterozygous diploid, competitive growth, conditions that mimic Phase I of a batch fermentation (equiv PMID:24040173
- MTC6: null, heterozygous diploid, competitive growth, turbidostat growth in FPM medium, Relative growth score: 0.0037 PMID:22244311
- TPD3: null, heterozygous diploid, competitive growth, turbidostat growth in FPM medium, Relative growth score: 0.0105 PMID:22244311
- SPR3: null, heterozygous diploid, competitive growth, turbidostat growth in FPM medium, Relative growth score: 0.0044 PMID:22244311
- SPL2: null, heterozygous diploid, competitive growth, turbidostat growth in FPM medium, Relative growth score: 0.0061 PMID:22244311
- AEP1: null, heterozygous diploid, competitive growth, turbidostat growth in FPM medium, Relative growth score: 0.0053 PMID:22244311
- YLR140W: null, heterozygous diploid, competitive growth, turbidostat growth in FPM medium, Relative growth score: 0.0071 PMID:22244311
- NUP192: null, heterozygous diploid, competitive growth, turbidostat growth in FPM medium, Relative growth score: 0.0135 PMID:22244311
- TRM112: null, heterozygous diploid, competitive growth, turbidostat growth in FPM medium, Relative growth score: 0.0031 PMID:22244311
- AGA1: null, heterozygous diploid, competitive growth, conditions that mimic Phase I of a batch fermentation (equiv PMID:24040173
- SNO2: null, heterozygous diploid, competitive growth, turbidostat growth in FPM medium, Relative growth score: 0.0132 PMID:22244311
- SIW14: null, heterozygous diploid, competitive growth, turbidostat growth in FPM medium, Relative growth score: 0.0065 PMID:22244311
- RQC2: null, heterozygous diploid, competitive growth, turbidostat growth in FPM medium, Relative growth score: 0.006 PMID:22244311
- HIS7: null, heterozygous diploid, competitive growth, turbidostat growth in FPM medium, Relative growth score: 0.0046 PMID:22244311
- FMP27: null, heterozygous diploid, competitive growth, turbidostat growth in FPM medium, Relative growth score: 0.0057 PMID:22244311
- ASC1: null, heterozygous diploid, competitive growth, turbidostat growth in FPM medium, Relative growth score: 0.0036 PMID:22244311
- COS111 (Cos111p): null, heterozygous diploid, competitive growth, turbidostat growth in FPM medium, Relative growth score: 0.0079 PMID:22244311
- CDC37: null, heterozygous diploid, competitive growth, turbidostat growth in FPM medium, Relative growth score: 0.0048 PMID:22244311
- KRE33: null, heterozygous diploid, competitive growth, turbidostat growth in FPM medium, Relative growth score: 0.0035 PMID:22244311
- TMH18: null, heterozygous diploid, competitive growth, turbidostat growth in FPM medium, Relative growth score: 0.0048 PMID:22244311
- FMO1 (N,N-dimethylaniline monooxygenase): null, heterozygous diploid, competitive growth, turbidostat growth in FPM medium, Relative growth score: 0.0075 PMID:22244311
- YDL196W: null, heterozygous diploid, competitive growth, turbidostat growth in FPM medium, Relative growth score: 0.006 PMID:22244311
- EGD2: null, heterozygous diploid, competitive growth, turbidostat growth in FPM medium, Relative growth score: 0.0062 PMID:22244311
- FYV10 (glucose-induced degradation complex subunit FYV10): null, heterozygous diploid, competitive growth, conditions that mimic Phase II of a batch fermentation (equi PMID:24040173
- AVT1: null, heterozygous diploid, competitive growth, turbidostat growth in FPM medium, Relative growth score: 0.0041 PMID:22244311
- LCL3: null, heterozygous diploid, competitive growth, turbidostat growth in FPM medium, Relative growth score: 0.0049 PMID:22244311
- SNP1 (U1 snRNP complex subunit SNP1): null, heterozygous diploid, competitive growth, turbidostat growth in FPM medium, Relative growth score: 0.0053 PMID:22244311
- TOP3: null, heterozygous diploid, competitive growth, turbidostat growth in FPM medium, Relative growth score: 0.0071 PMID:22244311
- PRM2: null, heterozygous diploid, competitive growth, turbidostat growth in FPM medium, Relative growth score: 0.0092 PMID:22244311
- YMR057C: null, heterozygous diploid, competitive growth, turbidostat growth in FPM medium, Relative growth score: 0.0036 PMID:22244311
- PXP1: null, heterozygous diploid, competitive growth, turbidostat growth in FPM medium, Relative growth score: 0.004 PMID:22244311
- RAD28: null, heterozygous diploid, competitive growth, turbidostat growth in FPM medium, Relative growth score: 0.0139 PMID:22244311
- SAG1: null, heterozygous diploid, competitive growth, turbidostat growth in FPM medium, Relative growth score: 0.004 PMID:22244311
- DPH5: null, heterozygous diploid, competitive growth, turbidostat growth in FPM medium, Relative growth score: 0.0058 PMID:22244311
- VPS74: null, heterozygous diploid, competitive growth, turbidostat growth in FPM medium, Relative growth score: 0.0063 PMID:22244311
- IES6: null, heterozygous diploid, competitive growth, turbidostat growth in FPM medium, Relative growth score: 0.0043 PMID:22244311
- YMR155W: null, heterozygous diploid, competitive growth, turbidostat growth in FPM medium, Relative growth score: 0.0042 PMID:22244311
- OSW1 (Osw1p): null, heterozygous diploid, competitive growth, turbidostat growth in FPM medium, Relative growth score: 0.0032 PMID:22244311
- RRI2: null, heterozygous diploid, competitive growth, turbidostat growth in FPM medium, Relative growth score: 0.0062 PMID:22244311
- MCM22: null, heterozygous diploid, competitive growth, turbidostat growth in FPM medium, Relative growth score: 0.0036 PMID:22244311
- DBF4: null, heterozygous diploid, competitive growth, turbidostat growth in FPM medium, Relative growth score: 0.0132 PMID:22244311
- YLR358C: null, heterozygous diploid, competitive growth, turbidostat growth in FPM medium, Relative growth score: 0.0048 PMID:22244311
- AHA1: null, heterozygous diploid, competitive growth, turbidostat growth in FPM medium, Relative growth score: 0.0071 PMID:22244311
- YBR300C: null, heterozygous diploid, competitive growth, conditions that mimic Phase I of a batch fermentation (equiv PMID:24040173
- HAM1: null, heterozygous diploid, competitive growth, turbidostat growth in FPM medium, Relative growth score: 0.0084 PMID:22244311
- AIM24: null, heterozygous diploid, competitive growth, turbidostat growth in FPM medium, Relative growth score: 0.0086 PMID:22244311
- UBP3: null, heterozygous diploid, competitive growth, turbidostat growth in FPM medium, Relative growth score: 0.0117 PMID:22244311
- CDC8: null, heterozygous diploid, competitive growth, turbidostat growth in FPM medium, Relative growth score: 0.0042 PMID:22244311
- OM45: null, heterozygous diploid, competitive growth, conditions that mimic Phase II of a batch fermentation (equi PMID:24040173
- MTC1: null, heterozygous diploid, competitive growth, turbidostat growth in FPM medium, Relative growth score: 0.0024 PMID:22244311
- FLR1 (Flr1p): null, heterozygous diploid, competitive growth, turbidostat growth in FPM medium, Relative growth score: 0.0027 PMID:22244311
- PMP1: null, heterozygous diploid, competitive growth, conditions that mimic Phase I of a batch fermentation (equiv PMID:24040173
- TOM22: null, heterozygous diploid, competitive growth, turbidostat growth in FPM medium, Relative growth score: 0.0057 PMID:22244311
- YSW1: null, heterozygous diploid, competitive growth, turbidostat growth in FPM medium, Relative growth score: 0.0076 PMID:22244311
- CDC25: null, heterozygous diploid, competitive growth, turbidostat growth in FPM medium, Relative growth score: 0.0038 PMID:22244311
- THS1: null, heterozygous diploid, competitive growth, conditions that mimic Phase II of a batch fermentation (equi PMID:24040173
- NOP13: null, heterozygous diploid, competitive growth, turbidostat growth in FPM medium, Relative growth score: 0.0035 PMID:22244311
- FLC2: null, heterozygous diploid, competitive growth, turbidostat growth in FPM medium, Relative growth score: 0.0052 PMID:22244311
- YKL162C-A: null, heterozygous diploid, competitive growth, turbidostat growth in FPM medium, Relative growth score: 0.0032 PMID:22244311
- ATP5: null, heterozygous diploid, competitive growth, turbidostat growth in FPM medium, Relative growth score: 0.003 PMID:22244311
- CIT3: null, heterozygous diploid, competitive growth, turbidostat growth in FPM medium, Relative growth score: 0.0049 PMID:22244311
- RCI37: null, heterozygous diploid, competitive growth, turbidostat growth in FPM medium, Relative growth score: 0.0046 PMID:22244311; null, heterozygous diploid, competitive growth, conditions that mimic Phase I of a batch fermentation (equiv PMID:24040173
- GAL2: null, heterozygous diploid, competitive growth, turbidostat growth in FPM medium, Relative growth score: 0.0027 PMID:22244311
- SLK19: null, heterozygous diploid, competitive growth, turbidostat growth in FPM medium, Relative growth score: 0.0041 PMID:22244311
- PHO89: null, heterozygous diploid, competitive growth, conditions that mimic Phase I of a batch fermentation (equiv PMID:24040173
- MDJ1: null, heterozygous diploid, competitive growth, turbidostat growth in FPM medium, Relative growth score: 0.0122 PMID:22244311
- YRB1: null, heterozygous diploid, competitive growth, turbidostat growth in FPM medium, Relative growth score: 0.0094 PMID:22244311
- YDR278C: null, heterozygous diploid, competitive growth, turbidostat growth in FPM medium, Relative growth score: 0.0038 PMID:22244311
- TVP38: null, heterozygous diploid, competitive growth, turbidostat growth in FPM medium, Relative growth score: 0.0023 PMID:22244311
- CIA1: null, heterozygous diploid, competitive growth, turbidostat growth in FPM medium, Relative growth score: 0.004 PMID:22244311
- CPT1: null, heterozygous diploid, competitive growth, turbidostat growth in FPM medium, Relative growth score: 0.0056 PMID:22244311
- YCG1: null, heterozygous diploid, competitive growth, turbidostat growth in FPM medium, Relative growth score: 0.012 PMID:22244311
- YNL171C: null, heterozygous diploid, competitive growth, turbidostat growth in FPM medium, Relative growth score: 0.006 PMID:22244311
- ALY1: null, heterozygous diploid, competitive growth, turbidostat growth in FPM medium, Relative growth score: 0.007 PMID:22244311
- MCM6: null, heterozygous diploid, competitive growth, turbidostat growth in FPM medium, Relative growth score: 0.0196 PMID:22244311
- FYV6: null, heterozygous diploid, competitive growth, turbidostat growth in FPM medium, Relative growth score: 0.0062 PMID:22244311
- STU1: null, heterozygous diploid, competitive growth, turbidostat growth in FPM medium, Relative growth score: 0.003 PMID:22244311
- NDT80: null, heterozygous diploid, competitive growth, turbidostat growth in FPM medium, Relative growth score: 0.0074 PMID:22244311
- VBA2: null, heterozygous diploid, competitive growth, conditions that mimic Phase I of a batch fermentation (equiv PMID:24040173
- YDL109C: null, heterozygous diploid, competitive growth, turbidostat growth in FPM medium, Relative growth score: 0.0047 PMID:22244311
- PPT1: null, heterozygous diploid, competitive growth, conditions that mimic Phase II of a batch fermentation (equi PMID:24040173
- YNL285W: null, heterozygous diploid, competitive growth, conditions that mimic Phase II of a batch fermentation (equi PMID:24040173
- DFP2: null, heterozygous diploid, competitive growth, conditions that mimic Phase II of a batch fermentation (equi PMID:24040173
- PSY4: null, heterozygous diploid, competitive growth, conditions that mimic Phase I of a batch fermentation (equiv PMID:24040173
- YDL114W: null, heterozygous diploid, competitive growth, turbidostat growth in FPM medium, Relative growth score: 0.0044 PMID:22244311
- SRP1: null, heterozygous diploid, competitive growth, turbidostat growth in FPM medium, Relative growth score: 0.0043 PMID:22244311
- YOR024W: null, heterozygous diploid, competitive growth, turbidostat growth in FPM medium, Relative growth score: 0.0081 PMID:22244311
- MRP10: null, heterozygous diploid, competitive growth, turbidostat growth in FPM medium, Relative growth score: 0.0129 PMID:22244311
- LDB7: null, heterozygous diploid, competitive growth, turbidostat growth in FPM medium, Relative growth score: 0.0052 PMID:22244311
- YAR047C: null, heterozygous diploid, competitive growth, conditions that mimic Phase I of a batch fermentation (equiv PMID:24040173
- INP53 (phosphatidylinositol-3-/phosphoinositide 5-phosphatase INP53): null, heterozygous diploid, competitive growth, turbidostat growth in FPM medium, Relative growth score: 0.0089 PMID:22244311
- NFS1: null, heterozygous diploid, competitive growth, turbidostat growth in FPM medium, Relative growth score: 0.0058 PMID:22244311
- ODC1: null, heterozygous diploid, competitive growth, turbidostat growth in FPM medium, Relative growth score: 0.0028 PMID:22244311
- PIG2 (putative protein phosphatase regulator PIG2): null, heterozygous diploid, competitive growth, conditions that mimic Phase II of a batch fermentation (equi PMID:24040173
- YJL015C: null, heterozygous diploid, competitive growth, conditions that mimic Phase II of a batch fermentation (equi PMID:24040173
- SHH4: null, heterozygous diploid, competitive growth, turbidostat growth in FPM medium, Relative growth score: 0.0082 PMID:22244311
- CHA4: null, heterozygous diploid, competitive growth, turbidostat growth in FPM medium, Relative growth score: 0.0068 PMID:22244311
- ATG26: null, heterozygous diploid, competitive growth, turbidostat growth in FPM medium, Relative growth score: 0.0038 PMID:22244311
- STI1: null, heterozygous diploid, competitive growth, turbidostat growth in FPM medium, Relative growth score: 0.0042 PMID:22244311
- BGL2: null, heterozygous diploid, competitive growth, turbidostat growth in FPM medium, Relative growth score: 0.0033 PMID:22244311
- BAR1: null, heterozygous diploid, competitive growth, turbidostat growth in FPM medium, Relative growth score: 0.003 PMID:22244311
- YMR326C: null, heterozygous diploid, competitive growth, turbidostat growth in FPM medium, Relative growth score: 0.0064 PMID:22244311
- CWC15: null, heterozygous diploid, competitive growth, turbidostat growth in FPM medium, Relative growth score: 0.009 PMID:22244311
- PFA3: null, heterozygous diploid, competitive growth, turbidostat growth in FPM medium, Relative growth score: 0.0036 PMID:22244311
- TAF14: null, heterozygous diploid, competitive growth, turbidostat growth in FPM medium, Relative growth score: 0.0057 PMID:22244311
- HRK1: null, heterozygous diploid, competitive growth, turbidostat growth in FPM medium, Relative growth score: 0.0044 PMID:22244311
- SNF4: null, heterozygous diploid, competitive growth, conditions that mimic Phase II of a batch fermentation (equi PMID:24040173
- BOS1: null, heterozygous diploid, competitive growth, turbidostat growth in FPM medium, Relative growth score: 0.0106 PMID:22244311
- LRS4: null, heterozygous diploid, competitive growth, turbidostat growth in FPM medium, Relative growth score: 0.0075 PMID:22244311
- APM2: null, heterozygous diploid, competitive growth, conditions that mimic Phase II of a batch fermentation (equi PMID:24040173
- CTP1: null, heterozygous diploid, competitive growth, conditions that mimic Phase I of a batch fermentation (equiv PMID:24040173
- LTO1: null, heterozygous diploid, competitive growth, turbidostat growth in FPM medium, Relative growth score: 0.0034 PMID:22244311
- RRN9: null, heterozygous diploid, competitive growth, turbidostat growth in FPM medium, Relative growth score: 0.0038 PMID:22244311
- CHD1: null, heterozygous diploid, competitive growth, conditions that mimic Phase II of a batch fermentation (equi PMID:24040173
- CSM1: null, heterozygous diploid, competitive growth, conditions that mimic Phase I of a batch fermentation (equiv PMID:24040173
- YFL019C: null, heterozygous diploid, competitive growth, turbidostat growth in FPM medium, Relative growth score: 0.0047 PMID:22244311
- CAB1: null, heterozygous diploid, competitive growth, turbidostat growth in FPM medium, Relative growth score: 0.0124 PMID:22244311
- REG1 (protein phosphatase regulator REG1): null, heterozygous diploid, competitive growth, turbidostat growth in FPM medium, Relative growth score: 0.0025 PMID:22244311
- SEG1 (Seg1p): null, heterozygous diploid, competitive growth, turbidostat growth in FPM medium, Relative growth score: 0.0032 PMID:22244311; null, heterozygous diploid, competitive growth, conditions that mimic Phase II of a batch fermentation (equi PMID:24040173
- FCY22: null, heterozygous diploid, competitive growth, turbidostat growth in FPM medium, Relative growth score: 0.0046 PMID:22244311
- CNN1: null, heterozygous diploid, competitive growth, turbidostat growth in FPM medium, Relative growth score: 0.0041 PMID:22244311
- NUP53: null, heterozygous diploid, competitive growth, turbidostat growth in FPM medium, Relative growth score: 0.0035 PMID:22244311
- MRPL6: null, heterozygous diploid, competitive growth, conditions that mimic Phase II of a batch fermentation (equi PMID:24040173
- HST1: null, heterozygous diploid, competitive growth, turbidostat growth in FPM medium, Relative growth score: 0.0122 PMID:22244311
- ECM30: null, heterozygous diploid, competitive growth, turbidostat growth in FPM medium, Relative growth score: 0.0043 PMID:22244311
- SPC24: null, heterozygous diploid, competitive growth, turbidostat growth in FPM medium, Relative growth score: 0.0088 PMID:22244311
- RNQ1: null, heterozygous diploid, competitive growth, turbidostat growth in FPM medium, Relative growth score: 0.0036 PMID:22244311
- SEA4 (Sea4p): null, heterozygous diploid, competitive growth, turbidostat growth in FPM medium, Relative growth score: 0.0059 PMID:22244311
- ALK2: null, heterozygous diploid, competitive growth, conditions that mimic Phase II of a batch fermentation (equi PMID:24040173
- RAD10: null, heterozygous diploid, competitive growth, turbidostat growth in FPM medium, Relative growth score: 0.0041 PMID:22244311
- MCM21: null, heterozygous diploid, competitive growth, turbidostat growth in FPM medium, Relative growth score: 0.005 PMID:22244311
- TIM54: null, heterozygous diploid, competitive growth, turbidostat growth in FPM medium, Relative growth score: 0.0032 PMID:22244311
- LRO1: null, heterozygous diploid, competitive growth, turbidostat growth in FPM medium, Relative growth score: 0.0029 PMID:22244311
- YOR314W: null, heterozygous diploid, competitive growth, turbidostat growth in FPM medium, Relative growth score: 0.0038 PMID:22244311
- ERG10: null, heterozygous diploid, competitive growth, turbidostat growth in FPM medium, Relative growth score: 0.0076 PMID:22244311
- YPL205C: null, heterozygous diploid, competitive growth, turbidostat growth in FPM medium, Relative growth score: 0.0092 PMID:22244311
- MST27: null, heterozygous diploid, competitive growth, turbidostat growth in FPM medium, Relative growth score: 0.0038 PMID:22244311
- YCR090C: null, heterozygous diploid, competitive growth, turbidostat growth in FPM medium, Relative growth score: 0.0064 PMID:22244311
- PRP28: null, heterozygous diploid, competitive growth, turbidostat growth in FPM medium, Relative growth score: 0.0032 PMID:22244311
- RSC8 (Rsc8p): null, heterozygous diploid, competitive growth, turbidostat growth in FPM medium, Relative growth score: 0.0029 PMID:22244311
- SUR2: null, heterozygous diploid, competitive growth, conditions that mimic Phase II of a batch fermentation (equi PMID:24040173
- IRC20: null, heterozygous diploid, competitive growth, turbidostat growth in FPM medium, Relative growth score: 0.0036 PMID:22244311
- YLR279W: null, heterozygous diploid, competitive growth, conditions that mimic Phase I of a batch fermentation (equiv PMID:24040173
- MRPL13: null, heterozygous diploid, competitive growth, turbidostat growth in FPM medium, Relative growth score: 0.0049 PMID:22244311
- TOA1: null, heterozygous diploid, competitive growth, turbidostat growth in FPM medium, Relative growth score: 0.003 PMID:22244311
- NBP2: null, heterozygous diploid, competitive growth, turbidostat growth in FPM medium, Relative growth score: 0.0048 PMID:22244311
- MCR1: null, heterozygous diploid, competitive growth, turbidostat growth in FPM medium, Relative growth score: 0.0093 PMID:22244311
- MUD1: null, heterozygous diploid, competitive growth, turbidostat growth in FPM medium, Relative growth score: 0.0079 PMID:22244311
- AVT3: null, heterozygous diploid, competitive growth, conditions that mimic Phase II of a batch fermentation (equi PMID:24040173
- SPT23: null, heterozygous diploid, competitive growth, turbidostat growth in FPM medium, Relative growth score: 0.0108 PMID:22244311
- ATG18: null, heterozygous diploid, competitive growth, turbidostat growth in FPM medium, Relative growth score: 0.0071 PMID:22244311
- SNA4: null, heterozygous diploid, competitive growth, turbidostat growth in FPM medium, Relative growth score: 0.0039 PMID:22244311
- KRE9: null, heterozygous diploid, competitive growth, turbidostat growth in FPM medium, Relative growth score: 0.0069 PMID:22244311
- CDC21 (thymidylate synthase): null, heterozygous diploid, competitive growth, turbidostat growth in FPM medium, Relative growth score: 0.0028 PMID:22244311
- NSE3: null, heterozygous diploid, competitive growth, turbidostat growth in FPM medium, Relative growth score: 0.0035 PMID:22244311
- CBR1: null, heterozygous diploid, competitive growth, conditions that mimic Phase II of a batch fermentation (equi PMID:24040173
- DUG1: null, heterozygous diploid, competitive growth, conditions that mimic Phase I of a batch fermentation (equiv PMID:24040173
- YIL012W: null, heterozygous diploid, competitive growth, conditions that mimic Phase II of a batch fermentation (equi PMID:24040173
- ATP4: null, heterozygous diploid, competitive growth, turbidostat growth in FPM medium, Relative growth score: 0.004 PMID:22244311
- AIM19: null, heterozygous diploid, competitive growth, turbidostat growth in FPM medium, Relative growth score: 0.0111 PMID:22244311
- ZDS1: null, heterozygous diploid, competitive growth, turbidostat growth in FPM medium, Relative growth score: 0.0048 PMID:22244311
- PAF1: null, heterozygous diploid, competitive growth, conditions that mimic Phase I of a batch fermentation (equiv PMID:24040173
- YLR296W: null, heterozygous diploid, competitive growth, turbidostat growth in FPM medium, Relative growth score: 0.004 PMID:22244311
- YDL071C: null, heterozygous diploid, competitive growth, turbidostat growth in FPM medium, Relative growth score: 0.0077 PMID:22244311
- MNT3: null, heterozygous diploid, competitive growth, turbidostat growth in FPM medium, Relative growth score: 0.0102 PMID:22244311
- YPL071C: null, heterozygous diploid, competitive growth, turbidostat growth in FPM medium, Relative growth score: 0.003 PMID:22244311
- YKR040C: null, heterozygous diploid, competitive growth, turbidostat growth in FPM medium, Relative growth score: 0.006 PMID:22244311
- YDL011C: null, heterozygous diploid, competitive growth, turbidostat growth in FPM medium, Relative growth score: 0.0101 PMID:22244311
- CLB1: null, heterozygous diploid, competitive growth, turbidostat growth in FPM medium, Relative growth score: 0.0101 PMID:22244311
- ATG39: null, heterozygous diploid, competitive growth, turbidostat growth in FPM medium, Relative growth score: 0.0033 PMID:22244311
- TAF3: null, heterozygous diploid, competitive growth, turbidostat growth in FPM medium, Relative growth score: 0.0058 PMID:22244311
- PAU23: null, heterozygous diploid, competitive growth, turbidostat growth in FPM medium, Relative growth score: 0.0137 PMID:22244311
- YGR017W: null, heterozygous diploid, competitive growth, turbidostat growth in FPM medium, Relative growth score: 0.0033 PMID:22244311
- PHO2: null, heterozygous diploid, competitive growth, turbidostat growth in FPM medium, Relative growth score: 0.0052 PMID:22244311
- SMX3: null, heterozygous diploid, competitive growth, turbidostat growth in FPM medium, Relative growth score: 0.0036 PMID:22244311
- ECM16: null, heterozygous diploid, competitive growth, turbidostat growth in FPM medium, Relative growth score: 0.0073 PMID:22244311
- SLM5: null, heterozygous diploid, competitive growth, conditions that mimic Phase I of a batch fermentation (equiv PMID:24040173
- KTR7: null, heterozygous diploid, competitive growth, conditions that mimic Phase II of a batch fermentation (equi PMID:24040173
- NEL1: null, heterozygous diploid, competitive growth, turbidostat growth in FPM medium, Relative growth score: 0.0046 PMID:22244311; null, heterozygous diploid, competitive growth, conditions that mimic Phase II of a batch fermentation (equi PMID:24040173
- LCB1: null, heterozygous diploid, competitive growth, conditions that mimic Phase I of a batch fermentation (equiv PMID:24040173; null, heterozygous diploid, competitive growth, conditions that mimic Phase II of a batch fermentation (equi PMID:24040173
- CDS1: null, heterozygous diploid, competitive growth, turbidostat growth in FPM medium, Relative growth score: 0.0159 PMID:22244311
- YBR116C: null, heterozygous diploid, competitive growth, turbidostat growth in FPM medium, Relative growth score: 0.0104 PMID:22244311
- HXT3 (hexose transporter HXT3): null, heterozygous diploid, competitive growth, turbidostat growth in FPM medium, Relative growth score: 0.0058 PMID:22244311
- UBX4: null, heterozygous diploid, competitive growth, turbidostat growth in FPM medium, Relative growth score: 0.0147 PMID:22244311
- TIF4631: null, heterozygous diploid, competitive growth, conditions that mimic Phase I of a batch fermentation (equiv PMID:24040173
- YBR196C-A: null, heterozygous diploid, competitive growth, conditions that mimic Phase II of a batch fermentation (equi PMID:24040173
- RAD23: null, heterozygous diploid, competitive growth, turbidostat growth in FPM medium, Relative growth score: 0.0046 PMID:22244311
- YLR108C: null, heterozygous diploid, competitive growth, turbidostat growth in FPM medium, Relative growth score: 0.0071 PMID:22244311
- MPF1: null, heterozygous diploid, competitive growth, turbidostat growth in FPM medium, Relative growth score: 0.0038 PMID:22244311
- DPH6: null, heterozygous diploid, competitive growth, turbidostat growth in FPM medium, Relative growth score: 0.0041 PMID:22244311
- MF(ALPHA)2: null, heterozygous diploid, competitive growth, turbidostat growth in FPM medium, Relative growth score: 0.0066 PMID:22244311
- FAF1: null, heterozygous diploid, competitive growth, turbidostat growth in FPM medium, Relative growth score: 0.0034 PMID:22244311
- YGR160W: null, heterozygous diploid, competitive growth, conditions that mimic Phase II of a batch fermentation (equi PMID:24040173
